Set: Hyperoxaluria
Species: Homo sapiens
Database: Enrichr library Rare Diseases AutoRIF ARCHS4 Predictions
Set type: genes associated with a disease
Resource: https://amp.pharm.mssm.edu/geneshot/

Genes (200):
AADAC, ABCD1, ABCG8, ACAA1, ACP2, ACSL1, ACSM5, ADH1C, ADH6, AFM, ALB, ALDH4A1, AMBP, ANG, ANGPTL3, ANPEP, ANXA11, APH1A, APOA5, APOC1, APOC2, APOC3, APOC4-APOC2, APOH, ARAP1,
ARG1, ARHGEF10L, ARHGEF11, ASGR2, ASL, BCL3, C1QC, C2, C3, C4A, C4BPA, C8A, C8B, CCL15-CCL14, CD14, CD68, CEBPB, CERS2, CES2, CFB, CHMP4B, CPB2, CREB3L3, CREG1, CSF1R,
CTDSP1, CTSA, CTSB, CTSD, CTSZ, CXCL16, CYP27A1, CYP2C18, CYP2C9, CYP4A11, CYP4F12, CYP4F2, DNM2, DPYS, EHD1, EMILIN2, ENTPD5, F11, F2, F7, FABP1, FCGRT, FGB, FGL1, FLVCR2,
FTCD, FURIN, G6PC1, GAA, GAK, GJB1, GLYCTK, GNS, GRINA, GRN, H6PD, HCK, HEXB, HGD, HNF4A, HPN, HPR, HPX, HSD17B6, ICAM1, IFNGR2, IGF2R, IL13RA1, ISY1-RAB43, ITIH1,
ITIH3, ITIH4, KCNQ1, KHK, KHNYN, KIAA2013, KNG1, LAMP1, LILRB2, LILRB4, LRP10, MAN2B1, MAPKAPK2, MAT1A, MBL2, MGAT1, MGAT4B, MOGS, MST1, MVP, MYO9B, NAGLU, NINJ1, NR1H4, NR1I2,
NUCB1, OAF, OGFR, ORM1, ORM2, OSGIN1, OTC, P4HB, PACSIN2, PAH, PCK1, PCK2, PFKFB3, PILRA, PLAUR, PLEKHO2, PLG, POR, PRKCD, PROC, PRODH2, PSAP, RAB20, RAB5C, RNF19B,
RRBP1, RXRA, SBNO2, SDF4, SDS, SEC16B, SELENOP, SEPHS2, SERPINA1, SERPINA4, SERPINC1, SERPINF2, SIGLEC1, SIRPA, SLC15A3, SLC22A1, SLC28A1, SLC2A2, SLC38A10, SLC39A5, SLC7A7, SLCO2B1, SPHK1, SPSB1, SQOR,
SRC, TBC1D2B, TCIRG1, TGOLN2, TICAM1, TMBIM1, TMEM127, TMEM176A, TNFRSF14, TNFRSF1A, TNFRSF1B, TNIP1, TNS3, TOM1, TPCN1, TRIM25, TYMP, UGT2B7, UNC93B1, VASP, VNN1, VTN, WDR81, ZC3H12A, ZDHHC5
